Gene list: trophectoderm
Species: Homo sapiens
Database: Harmonizome dataset TISSUES Text-mining Tissue Protein Expression Evidence Scores
Description: Trophoblast: esp : the outer layer of the mammalian blastocyst after differentiation of the ectoderm, mesoderm, and endoderm when the outer layer is continuous with the ectoderm of the embryo. (BRENDA Tissue and Enzyme Source Ontology, BTO_0001840)
Set type: tissue
Association: protein-tissue associations from automated text-mining of biomedical literature
Measurement: association by text-mining

Genes (371):
CDX2, NANOG, POU5F1, TRO, EOMES, BYSL, GATA6, FGF4, TROAP, ELF5, POU5F1B, OTP, ETS2, SOX2, RRP7A, SLC7A2, HMX2, ATP1B3, GATA4, CDH1, RPL7L1, RBM19, ASCL2, TINAGL1, OXTR,
CGN, SLC7A1, SLC5A1, WDR74, FN1, HAND1, SLC1A4, RPS6, EED, TJP1, LAMA1, SLC7A3, AMOTL2, BMP4, NODAL, CSH1, CDX4, ITGB5, ZFP42, CSH2, AGMAT, OOEP, PARD6B, KRT18, AMOT,
SLC38A6, GFPT1, FUT4, GPI, SETDB1, DPPA4, PRR15, DPPA2, GJD4, EIF4EBP1, UQCR10, MTOR, ATP1A4, RFPL1, RSAD2, H3-7, IQGAP2, FGFR2, H3-3B, H3-3A, DNMT3A, TJP2, CNOT3, IFNA1, HBEGF,
MBD3L2, GJB3, DNMT3L, DNAH8, ISM2, SOX17, KDM8, SLC2A3, WNT7A, OCLN, SRP14, CUZD1, CHRFAM7A, SPP1, TEAD4, ITGA8, ATP1A1, COXFA4, ECEL1, OVOL2, COX7B, ISG15, LLGL1, SLC2A5, ATP6V0B,
GATA2, ASH1L, TEX11, FGF7, AHCTF1, AHNAK, PRKCD, PGK1, PGR, PADI6, PSTPIP2, LEFTY1, DSP, SLC2A1, TFAP2C, DNMT3B, YY2, TEAD2, ITGA7, TGFB2, DVL3, NMI, GCM1, YAF2, IGF1,
IRF1, DKKL1, PRAMEF10, ECM2, MAPKAP1, SYNE2, ERBB4, CDX1, IRF2, TGFB1, PATZ1, PXK, COX6C, CTSL, KLF4, ETF1, KDM6B, PGF, CTNNB1, LRP2, FGFR1, DKK1, SUDS3, EPHA1, GATA3,
MXD1, SMARCA4, LIFR, SALL4, ODC1, ESRRB, SDC2, MAGT1, ZSCAN4, KRT8, CARM1, DPPA5, FRAT2, SLC2A12, GJA1, DSC2, MSI2, CSF2RB, IGF2, IRF9, FGF2, OCM2, ITGAV, TUBA4A, CXXC1,
OCM, AQP3, H1-8, SLC25A5, NRG4, ISM1, ALPG, STAT3, MUC1, ARID3A, NLRP4, HLA-G, CTBS, EZR, RLIM, CFC1, ALPL, FGF10, ALPP, TGFB3, TFAP2A, LPAR3, CUL4B, SOX15, ESR1,
GBP2, FOXJ2, STPG1, SNAI2, ISG20, ZP3, TET2, RYBP, GTF2IRD1, CDH2, SLC1A1, IFNAR1, BAX, IGF2BP3, FGF5, PRICKLE1, GDF9, HOXD8, DAB2, SLC6A14, MAP3K10, DSC3, RPL4, TEAD1, SLC7A8,
AQP8, HOXB7, CST3, IGFBP1, SCYL1, H2AZ1, DKK3, JUP, PRSS12, SLC2A2, DNMT1, RHOU, PPP1R13L, ROCK2, IFNG, CTNNA3, PIKFYVE, KLF5, KLF8, CXCL14, GCH1, DNTT, SLC25A1, CLDN14, GNB1L,
TBX3, SLC5A11, STAT1, LATS1, IQGAP1, FOXD3, TUBA1C, EFNA1, SMARCA5, TUBB2A, SRY, NR0B1, SETD7, PRDM14, ASAP1, H3C14, H3C15, H3C13, MUC15, NLRP5, ZNF35, F11R, SLC7A6, EZH2, EREG,
FST, ITGB8, SLC2A6, NDUFA13, LAMB2, DENND2B, LPAR1, GAPDH, PAG1, LGALS1, MYL6, ACTG1, SCRIB, ALB, INS, UQCRFS1, SLC7A7, HOXA10, CBX3, TSPO, RAB13, SLC16A8, RPTOR, NRG3, SEBOX,
TRIM27, SLC38A4, CSF2, GHSR, DICER1, TUBB, IFI27, ITGB1, ITGB3, SLC7A9, NRG2, BMP10, GABRB3, GLB1, ROCK1P1, ESX1, CTSZ, TCF4, ASXL1, SFN, DTX1, DLL3, SLC43A2, CRIPTO, CUL4A,
PRKCZ, SLC1A5, FGFBP1, TTK, ATP11A, SLC16A3, CD44, IGF2BP1, HOXB6, FGF1, UTF1, FKBP4, NOBOX, TBCE, SLC2A4, ACTB, DSG1, IFIH1, VCL, CITED1, IL6ST, MTNR1A, SIN3A, MIR93, PORCN,
ROCK1, HDAC1, CLDN1, BMPR1A, MTNR1B, EGFL7, IGF1R, FOLH1, CDC25A, WNT3A, SLC2A9, CTNNA1, POU2F1, PRMT2, SLC6A19, TET1, GTF2I, SLC2A8, TBP, TLN1, ACVR2B
